# Anxiety Disorders

Organism: Homo sapiens
Source: miEAA, MNDR precursor

microRNAs (12):
hsa-mir-1184-1, hsa-mir-124-2, hsa-mir-124-3, hsa-mir-151a, hsa-mir-1972-1, hsa-mir-203a, hsa-mir-371a, hsa-mir-451a, hsa-mir-486-1, hsa-mir-509-1, hsa-mir-663a, hsa-mir-664a
